# morphogenesis

Organism: Homo sapiens
Source: Harmonizome dataset GeneRIF Biological Term Annotations
Set type: biological term
Association: gene-biological term associations from literature-supported statements describing functions of genes
Measurement: association by literature curation

Genes (232):
ABR ADAM33 ADGRA2 AKT1 ALDH1A2 AMER1 ANPEP ANTXR2 ANXA2 APOB APOC1 APOE ARF6 ARHGAP1 ARHGAP32 ARHGAP5 ARHGEF18 BACE2 BAIAP2 BCL2L11 BHLHA9 BIRC5 BMI1 BMP7 BMS1
BRIP1 BTC CAGE1 CALCA CAMK2B CAV1 CCM2 CCN6 CCNA2 CD151 CD44 CDC42 CDH1 CDH2 CDH3 CDH8 CDHR2 CDYL CELSR1 CHD7 CHGA CHI3L1 CHSY1 CHUK CLIC4
CRB3 CRYAB CSF2RB CTBP1 CTNNB1 CXCL12 CXCR4 DDX11 DLG4 DLL1 DLX6 DOP1B DSC2 DSG1 E2F1 EDA EDAR EFNB1 EGFR EIF4A3 ENG EPHB2 EPHB4 ERRFI1 EXOC7
EZH2 FES FGF1 FGF10 FGF2 FGF8 FGFR1 FGFR2 FLT1 FOXA1 FOXE1 FOXH1 FYN FZD5 GAL GATA3 GATA6 GCM1 GPS2 GRHL2 GSK3B GZF1 HGF IHH ILK
IRF6 IRX5 ISL1 ITGA1 ITGA2 ITGA2B ITGA5 ITGA6 ITGA9 ITGAE ITGB1 JAG1 KAT6B KDM1A KIF22 KIF2A KIF5B LATS1 LOC647859 MAPK1 MAPK14 MAPK3 MAPK7 MDK MET
MFSD2A MIR203A MIR375 MIR429 MIXL1 MMP14 MMP2 MTOR NEO1 NEUROD1 NHERF1 NKX2-1 NKX2-5 NODAL NOG NOTCH1 NOTCH4 NRG1 NRG3 OPHN1 OVOL1 PAEP PAFAH1B1 PAK1 PARD6B
PAX2 PDGFB PECAM1 PFN1 PIKFYVE PINK1 PITX2 PKD2 PLAUR PLXNB3 PMEL PML POSTN PPFIA1 PRKCI PRKD1 PRKX PROM1 PRPH2 PTEN PTPRB PTPRF PTX3 RAB4A RAC1
REG4 RFX4 RHOA RHOJ ROCK1 ROCK2 RORA RSPO4 RXRA SALL2 SCRIB SEC31A SERPINF1 SFN SH3BP1 SHH SKIL SLC3A2 SNAI2 SPECC1L SPRY2 SRSF1 SST STAT5A STAU1
STMN1 STX1A STX2 STX3 SYK SYNM TAL1 TAOK2 TGFB1 TGFB2 TGFBI THRB TMEM11 TMSB4X TP63 TRIM62 TRPS1 TSC2 VANGL2 VAV2 VEGFA VEZT VWF WASF1 WASF2
WNT5A WTAP WWC1 YWHAE ZFYVE27 ZPBP ZPBP2
